Organism: Homo sapiens
Source: Enrichr library DisGeNET
Set type: genes associated with a disease
Resource: https://www.disgenet.org

Genes (28):
- ERBB2 (erb-b2 receptor tyrosine kinase 2)
- TSC22D1 (TSC22 domain family member 1)
- CNTN6 (contactin 6)
- ESR1 (estrogen receptor 1)
- MUC16 (mucin 16, cell surface associated)
- EGFR (epidermal growth factor receptor)
- MUC1 (mucin 1, cell surface associated)
- PSAT1 (phosphoserine aminotransferase 1)
- PSAP (prosaposin)
- RASSF1 (Ras association domain family member 1)
- CD44 (CD44 molecule (IN blood group))
- FGF17 (fibroblast growth factor 17)
- MIR21 (microRNA 21)
- ADAM11 (ADAM metallopeptidase domain 11)
- CITED2 (Cbp/p300 interacting transactivator with ED-rich tail 2)
- TP53 (tumor protein p53)
- HOXB13 (homeobox B13)
- ADAM9 (ADAM metallopeptidase domain 9)
- TOP2A (DNA topoisomerase II alpha)
- TAM (Myeloproliferative syndrome, transient (transient abnormal)
- NCOR2 (nuclear receptor corepressor 2)
- IL17RB (interleukin 17 receptor B)
- NBR1 (NBR1 autophagy cargo receptor)
- ANXA1 (annexin A1)
- FGFR4 (fibroblast growth factor receptor 4)
- CALD1 (caldesmon 1)
- ZNF35 (zinc finger protein 35)
- FGFR1 (fibroblast growth factor receptor 1)

Set: Breast cancer recurrent
